# DNA replication initiation

Organism: Candida dubliniensis CD36
Source: Gene Ontology annotations
Aspect: biological process
Evidence codes: IEA electronic annotation

The process in which DNA-dependent DNA replication is started; it begins when specific sequences, known as origins of replication, are recognized and bound by the origin recognition complex, followed by DNA unwinding.

Genes annotated directly: acts upstream of or within, IEA (4):
- CDC6 (AAA family ATPase)
- POL1 (DNA-directed DNA polymerase alpha catalytic subunit)
- MCM2 (MCM DNA helicase complex subunit)
- MCM6 (MCM DNA helicase complex subunit)

Further genes annotated to more specific terms (10):
- CDC7 (serine/threonine protein kinase)
- CD36_06980 (DNA-directed DNA polymerase alpha subunit)
- POL2 (DNA polymerase epsilon catalytic subunit)
- PRI2 (DNA primase subunit)
- PSF1 (DNA replication protein)
- CD36_54950 (DNA primase subunit)
- CD36_32490 (origin recognition complex subunit 5)
- PSF3 (DNA replication protein)
- CDC54 (MCM DNA helicase complex subunit)
- DPB2 (DNA polymerase epsilon noncatalytic subunit)

Identifier: GO:0006270
Synonyms: DNA-dependent DNA replication initiation
Parent terms: is a DNA metabolic process; part of DNA-templated DNA replication
Child terms with annotated genes: cell cycle DNA replication initiation (11)
